gga-miR-1719
Gallus gallus, miRDB v6.0

Method: targets predicted by MirTarget, scored from 50 to 100; a score above 80 is most likely real

Predicted targets, score 80 to 90 (47):
- CNTD1 (cyclin N-terminal domain containing 1)
- TMEM128 (transmembrane protein 128)
- LYPLA1 (lysophospholipase 1)
- URI1 (URI1 prefoldin like chaperone)
- KCNG3 (potassium voltage-gated channel modifier subfamily G member 3)
- JAG2 (jagged canonical Notch ligand 2)
- RABL3 (RAB, member of RAS oncogene family like 3)
- SPIN1L (spindlin 1 like)
- ATP23 (ATP23 metallopeptidase and ATP synthase assembly factor homolog)
- FOLH1 (folate hydrolase 1)
- CSF2RA (colony stimulating factor 2 receptor alpha subunit)
- C1QTNF3 (C1q and TNF related 3)
- PABIR1 (PABIR family member 3)
- ATG16L2 (autophagy related 16 like 2)
- PRORP (protein only RNase P catalytic subunit)
- GRIA4 (glutamate ionotropic receptor AMPA type subunit 4)
- EBF3 (EBF transcription factor 3)
- F5 (coagulation factor V)
- KLHL31 (kelch like family member 31)
- TTC33 (tetratricopeptide repeat domain 33)
- PAIP1 (poly(A) binding protein interacting protein 1)
- FAM155A (family with sequence similarity 155 member A)
- KATNBL1 (katanin regulatory subunit B1 like 1)
- SPTBN1 (spectrin beta, non-erythrocytic 1)
- PTPRT (protein tyrosine phosphatase, receptor type T)
- TMEM129 (transmembrane protein 129)
- LVRN (laeverin)
- RAB11FIP2 (RAB11 family interacting protein 2)
- RANBP3L (RAN binding protein 3 like)
- CMPK2 (cytidine/uridine monophosphate kinase 2)
- TMEM50B (transmembrane protein 50B)
- CAMSAP2 (calmodulin regulated spectrin associated protein family member 2)
- HVCN1 (hydrogen voltage gated channel 1)
- GRIN2A (glutamate ionotropic receptor NMDA type subunit 2A)
- C5AR1 (complement C5a receptor 1)
- PMM2 (phosphomannomutase 2)
- CRK (CRK proto-oncogene, adaptor protein)
- MARVELD2 (MARVEL domain containing 2)
- CHDH (choline dehydrogenase)
- HAAO (3-hydroxyanthranilate 3,4-dioxygenase)
- PGR (progesterone receptor)
- INSR (insulin receptor)
- EPHX1 (epoxide hydrolase 1)
- TRPC3 (transient receptor potential cation channel subfamily C member 3)
- GBE1 (1,4-alpha-glucan branching enzyme 1)
- GPHN (gephyrin)
- B3GNTL1 (UDP-GlcNAc:betaGal beta-1,3-N-acetylglucosaminyltransferase like 1)

Predicted targets, score 90 to 100 (18):
- ABCC9 (ATP binding cassette subfamily C member 9)
- BEND7 (BEN domain containing 7)
- CADM2 (cell adhesion molecule 2)
- EDARADD (EDAR associated death domain)
- EIF2AK4 (eukaryotic translation initiation factor 2 alpha kinase 4)
- HHIP (hedgehog interacting protein)
- HOXA5 (homeobox A5)
- IRF4 (interferon regulatory factor 4)
- LOC107049174 (Golgi phosphoprotein 3-like)
- OSBPL6 (oxysterol binding protein like 6)
- PLA2G4EL6 (phospholipase A2 group IVE)
- PPP3R1 (protein phosphatase 3 regulatory subunit B, alpha)
- RAB14 (RAB14, member RAS oncogene family)
- RAPGEF5 (Rap guanine nucleotide exchange factor 5)
- SF3B1 (splicing factor 3b subunit 1)
- SLIT3 (slit guidance ligand 3)
- WDR33 (WD repeat domain 33)
- XKR6 (XK related 6)

Transcript models since retired from RefSeq, score 80 or more (28):
- XM_004936975
- XM_004940221
- XM_004946986
- XM_004946990
- XM_004946993
- XM_015275297
- XM_015275298
- XM_015278261
- XM_015282693
- XM_015285552
- XM_015287271
- XM_015289023
- XM_015289027
- XM_015290354
- XM_015293582
- XM_015293586
- XM_015296783
- XM_015296784
- XM_015296785
- XM_015296786
- XM_015296788
- XM_015298411
- XM_015299628
- XM_015300449
- XM_417344
- XM_418589
- XM_418870
- XM_422589
